# physiological

Organism: Homo sapiens
Source: Harmonizome dataset GeneRIF Biological Term Annotations
Set type: biological term
Association: gene-biological term associations from literature-supported statements describing functions of genes
Measurement: association by literature curation

Genes (1039):
CCKBR, NDEL1, TLX2, CREB1, APOC1, MASP2, GHRL, CRHR2, SELP, KCNJ2, KRT15, CYCS, STAT1, IGF1, PSENEN, FLNC, C1QTNF5, FNBP1, PLK1, YAP1, OGT, MGAT4B, NPPC, LEPR, PDE4D,
NDP, TEC, FGF8, PLAAT4, TMBIM4, ASTL, GCDH, TEK, CSN2, PPY, C1R, SLC2A1, DSPP, IL33R, DDAH1, MAK, PPP3CC, TTLL5, SH3KBP1, NR3C1, SAG, NUP98, PRSS8, MST1, ZFP36,
IFIH1, RXRA, MITF, SCN1A, PMEL, GSK3B, ATM, IRS1, TNNC1, CYP2U1, STUB1, GRIN3B, SUB1, CBX1, PLD1, TSPO, YWHAG, PPP1R10, ARG2, STXBP1, GRIN1, NCOA6, DNM1, TKTL1, AHR,
APLP2, TXNIP, TRAF6, DYNLL2, PMCH, GAS6, PTPN1, INSR, TLR3, GTF2A1, FKBP5, AKT1, FOLH1, GPR65, BFSP2, ISL1, TOPORS, EIF4G1, CACNA1C, NF2, MAP4K1, CLPX, TAS2R43, STYK1, HMOX2,
CASR, CAMP, CXADR, GSK3A, SLC6A2, KLK6, SRC, PARK7, ATP7A, FOS, JPH1, FGF2, PTCH1, TP53, WWC1, GSTP1, MMP2, IL11, SOD1, ABCG2, CLU, CBLB, TWNK, LIPE, GUCY1A2,
HFE, TTR, TNFSF12, SIAH2, PRSS2, SLC3A2, GHSR, TXN, PTH1R, MUC1, PTGS1, MEN1, FERMT2, CETP, HNRNPD, SHH, IAPP, CACNA1H, GDF15, FDX2, BROX, SERPING1, CR2, CSNK2A2, FKBP4,
TP63, MAP2K2, DAXX, FCRL5, GSTM1, CDK5R1, ELAVL1, CTSK, ABCC1, CDKN1A, SUMF1, GDNF, EIF4ENIF1, HCRTR1, BDNF, LPAR5, ALDH2, SELENON, ZNRF2, NEO1, PCLO, XBP1, BCAR1, ARRB2, UBE3B,
LMNA, SLC39A4, KL, CBR3, CDK2, DSG2, ADAM17, UBE2S, SUPT5H, OPRPN, SNRK, CFTR, RDH10, CD38, ADGRG6, TBP, OCLN, STK4, TNK2, ADORA2B, TBC1D4, F11, F8, CHRNA7, CNTN2,
ERG, HSPA4, CA13, SELPLG, CSNK2A1, EN1, ABCB1, NPPB, PDCD1, PADI2, SLC9A1, CASP9, F2, ITM2B, BCR, TRPC3, ARG1, TFF3, WWOX, ANPEP, BCHE, PSEN1, PGF, ITGA4, EPO,
SLC4A1, ATP1A1, NCOR1, KCNJ1, PROC, ADARB1, TPH1, ARPC1B, SGK1, BAX, POMC, MRGPRD, DR1, PEBP1, TMPRSS15, LDLR, RAD51, MME, ACAP1, TRPM7, USP17L2, PLCB3, BIN1, PTH, ALS2,
PLA2G5, PLPP1, F3, AMPD1, ESR1, MIR155, CGA, POLM, CCK, E2F1, ABCB11, VIP, TNFRSF1A, MSN, SLC6A1, GZMM, ACADS, PPP5C, MKNK1, PCSK9, NOTCH3, SCN5A, SLC22A3, AIFM2, PTGS2,
TNFSF10, HRG, HSD11B1, FGF21, BTG2, SLC5A1, BIRC8, ITGB1, EDN1, NAMPT, GFRA1, EEF1D, APEX1, PLK3, MAP1LC3B, PRKN, LPO, FLNA, TOP2A, AHCYL1, NR1H4, LTF, MT1A, SLC26A9, CPD,
TLR4, ABCC10, PRDX2, STX6, TLR8, RGS4, PDPN, NHLRC1, PRKCZ, SMAD3, CCL19, STC2, PLAAT2, MTHFR, ERBIN, ACE2, ANGPT2, CD83, EPHX2, NR4A1, FOXD2, RAP1A, ITGA5, SIRT6, BCL10,
SUPT4H1, NPPA, TCF3, PPP3CB, UCN3, ADAMTS4, C1QBP, VCAN, NTRK2, DKK1, TRIM5, THBD, PTEN, AIFM1, F10, LNPEP, CTSB, CAPN1, TNNI3, PROS1, C1QC, IFI16, SOAT2, SYVN1, ADD1,
KIR3DL1, GPX7, ADAM15, CYP7B1, NAPEPLD, RHOA, IL18, CALD1, MMP9, PPARG, GJB2, PKD1, AURKA, MUC5AC, C1S, MBL2, APLNR, PPARGC1B, FUS, TIAM1, VSNL1, OLFML3, NPC1, C1QTNF1, KCNJ8,
FASLG, TF, CD244, AQP2, TLR10, RASD2, MGAT4A, FLT1, SCN2A, TMPRSS11D, BCL6, P2RX7, CD247, ADSL, DEPTOR, RXFP1, PML, PITX2, RGS5, GMNN, PRF1, ITPA, CSK, SET, ACE,
SLCO2B1, GRPR, PRL, TXNDC12, SEMA3A, C4BPB, ABCB6, RAB14, F9, RETN, TICAM1, PCSK5, F5, SLC17A5, CLCN5, ANK2, AREG, ZMAT3, CLCN1, HBB, P2RY11, PKM, MMP1, CASP3, GAL,
CHI3L1, TCF7L2, ACOT13, SLC38A1, ADCY1, MMEL1, ADAMTS5, POLG2, ARHGDIA, LHCGR, DPP4, PARP1, IL32, PTPRT, FFAR1, PECAM1, ENPEP, DTNBP1, DCAF7, TLR2, MEG3, COL4A1, IL21, SLC12A2, CRK,
F2RL3, PDK3, PAX4, KAT7, SERPINE1, BCL2L1, ATOX1, IKBKB, PRKAR1A, LPL, KDR, CRKL, FOXO3, ERN1, TGFB1, FGF23, PRDM1, CSF3, ATP6V0E1, NFATC2, NOTCH1, CCR2, TNKS, PAFAH1B1, ILK,
AMBP, TP53BP2, PTX3, KLK3, MAP2K4, SERPINA3, HAP1, CKAP2, FCGRT, MTNR1A, SPP1, KDM1A, CCT2, ATP6V1E1, PADI4, LRRK1, IL10, MID1IP1, DEFA1, KCNQ1, CTSD, GNAL, CYP2D6, SNW1, BCL2,
TRPC7, SIGMAR1, CDC25A, SERPINA1, CHGA, VDAC1, SNCG, PRDX1, CCN2, MAPT, LPA, TRPV4, PCOLCE, CHRNA4, ARNT, RAB8A, YWHAZ, HPSE, SPRY2, PINK1, GABRG2, NME8, FXN, GRB2, PIGR,
MAPK14, MAPK8IP1, SLC6A3, JAK2, PRKAA2, ESR2, APCS, PTH2R, PF4, PRND, NEDD4L, KLRK1, SPINK7, C3, CRP, TFPI, ERVW-1, ST8SIA1, CHKA, CALML5, KCNK3, ANG, BCL2L11, CCR6, DHFR,
CDH2, CXCL12, PPIB, DLK1, MTUS1, TOX4, KCNH2, TRPV1, SLC15A1, EEF1A1, PNOC, HTR1A, ORAI1, DMPK, PRKD1, KCNH1, PTK6, MAPK1, NFKB1, FRS3, FFAR2, ICAM4, SCARB1, ETS1, MIR424,
SLC22A9, MMP14, IL31, DTNB, ABCC5, RALBP1, SORCS1, ADAMTS16, SERPINF1, ADRA1A, AGER, ABCC11, XRCC5, EDA, SLC2A4, HEPACAM, TRPM8, C5AR1, SLC22A4, OGG1, GRHL2, AURKB, PPP1CB, ATXN7, CCL2,
ADAMTS13, NTRK3, TGM2, TRPM4, ZMIZ1, PTGDS, JPH2, SERPINB3, PLG, PRKCI, BRCA1, NF1, NPM1, CYP11B2, SNCA, CDK1, SLC2A3, FGD1, MST1R, DLL4, UGT1A1, NDRG1, CRH, SLC40A1, TMSB10,
TTN, RXFP2, REV3L, ECE1, SP3, EIF4E, IL6, EGF, PF4V1, HSPD1, KCNJ13, OPN4, TMEM174, SLC23A1, IL6R, MUC16, MAPK3, STAT5A, LEAP2, POLG, ARHGEF18, HSPB1, KRT6A, IFNB1, SLC25A12,
TRPA1, PRMT1, HLF, PAK4, XRCC6, CHEK1, CAV2, IL1B, CXCR4, TFAP2A, C1QA, KCNJ5, SEMG2, NPFFR2, CFH, CBL, SLC5A9, LGALS3, GJA1, CBR1, USP4, SERPINB5, TRPC6, PXDN, HJV,
RGS21, NRP1, KISS1, MS4A8, OGFR, PREX1, PAK2, SLC22A11, GDF9, CES1, TM4SF4, FGF13, CAPN2, SMAD7, CYP3A4, XPO1, JUN, VLDLR, TTPA, EIF2AK1, SIRT1, TNC, HVCN1, OSBPL1A, SART3,
KLF6, RXRB, ADM, TRPM2, BIRC3, TRPM1, RTN4, ITCH, PYY, AR, VAV1, TRPV6, PLTP, GUCA1A, NR1D1, ANXA5, TFAM, PPM1L, KRTAP3-4P, PRKD2, ABCA1, SMAD2, DPYSL3, AGT, PPP1R14B,
HIF1A, UBE2I, RPS6KA5, UTS2, KLF2, PDE4B, P2RY1, SPHK1, ABCC2, CYGB, WFIKKN1, GCG, MIF, BCL11B, CD36, VCP, AQP10, IDO1, MCU, CPB2, KLK5, RIT1, KIT, BGLAP, ITPR1,
AKT2, TIMP1, SEC14L2, MYO5C, PON1, EIF4EBP1, GH1, CYBA, CBS, MIP, ANGPT4, LGALS9, ZNRF1, IL6ST, INHBA, PLD2, SLAMF7, PPARGC1A, YWHAQ, APP, SIK1, CXCL14, FUT3, ACACA, MCOLN1,
PRKD3, CYP2E1, ST14, NELFCD, CORIN, PRKCE, PTPN11, ADRB2, DIO3, UCP3, MIR26A1, NOX4, GRN, HSPA5, INS, SULT2B1, GAP43, TBXA2R, RNR2, ITGB2, POLB, TM4SF5, CSNK1D, IREB2, BMP7,
CYLD, OXTR, SEMG1, PAK1, NUCB2, AOC3, SLC25A29, CAPN3, HDAC6, JAG1, NOS2, LRP1, MTARC2, SLC25A33, BAG6, IGFBP3, LGALS2, TNF, MTARC1, OXT, SOD2, SFPQ, G0S2, ATP2B4, APLN,
FOXA1, HRAS, SPINT1, GDA, TP73, EIF4E2, CFP, TAC3, WRN, ADH1C, SCN1B, SDC1, CD2AP, CHKB, CDKN2A, NOS1, PTHLH, VTN, TAB1, SYK, SAMSN1, SCNN1D, SLC25A4, FXYD2, CYP4F3,
HGF, TARDBP, DUSP3, GPBAR1, PHOX2B, UPF1, BRIP1, NLRP5, LCK, APLP1, CERT1, UCP2, TKT, GSN, RPS6KA1, USP36, PRNP, DYNLL1, ALDH3B1, ALB, CYBB, DBI, ERRFI1, PTPN22, ADIPOQ,
APOBEC3G, DEFA3, VWF, AQP3, PREP, CEACAM1, PNPLA2, NGB, MMP7, MET, IFNL3, WNK1, NANOS2, SDCBP, CCND1, OSCAR, RHEB, THBS1, AOX1, BACE1, ALYREF, S100B, HTT, SVEP1, MYD88,
SLC6A9, TOPBP1, C1QB, APOA5, CLEC1B, FPR1, CHRDL2, RELA, EZR, TRPC1, TKFC, HBZ, MR1, PTN, GZMK, RUVBL2, SLC16A4, APOC2, MTNR1B, TH, IFNG, PDCL, CPLX1, CDC37, CALCA,
PLPP3, ARX, NOS3, CHIT1, ITGA3, GDF2, IFNL2, ITGB3, BTRC, NPC2, XIAP, LRRK2, NPY2R, SLC25A42, BMP2, APOE, PIAS1, TRIM21, GP6, TPT1, PPP2R5D, SCN9A, CAV1, MRC2, MYLK3,
SYT1, SENP3, PRMT8, SLC25A36, MYC, RDX, GNRH1, SLC2A5, MLH1, ATP7B, TNFRSF11B, TNFAIP3, UBE2J1, SHOC2, SORBS2, SMOC1, ADCY8, CASP8, EPM2A, SLC6A4, HSP90AA1, TBK1, IFNL1, ITGAV, SP1,
CD151, NOD2, GM2A, LCN2, BLM, TNFAIP6, FHL2, NIPSNAP1, CD1E, NR4A2, ACADM, AMFR, LEP, RORA, IKBKG, LEPQTL1, GLS2, TPMT, RRAS, LIF, AGTR1, TPPP, PPP3CA, MCOLN3, SLAMF6,
RBAK, USP14, ANGPT1, KLK14, GLI1, HCRT, HOXA9, VDR, AQP9, ADCYAP1, KRT16, NUDT1, ERAP1, PGR, SLC17A1, SLC14A2, NINL, VEGFA, ARRB1, AMH, STAT3, NDRG2, SLURP1, CCNE1, SLC19A3,
RIGI, GPR55, EGFR, PRAF2, HAMP, ACVRL1, F2RL1, FAS, SLC16A9, SOST, SPRN, BIRC5, LONP1, PNLIPRP2
